Organism: Sus scrofa
Source: Gene Ontology annotations
Aspect: biological process
Evidence codes: IEA electronic annotation; ISS sequence or structural similarity

Genes annotated directly (3):
- TGFB2 (transforming growth factor beta 2): involved in, ISS
- TGFB1 (transforming growth factor beta 1): involved in, ISS; IEA
- TGFB3 (transforming growth factor beta 3): involved in, ISS; IEA

GO term: salivary gland morphogenesis
The process in which the anatomical structures of the salivary gland are generated and organized.
Identifier: GO:0007435
Parent terms: is a gland morphogenesis; part of salivary gland development
